Set: KEGG_WNT_SIGNALING_PATHWAY
Species: Homo sapiens
Database: MSigDB 2026.2.Hs, KEGG legacy pathways
Description: Wnt signaling pathway. Wnt proteins are secreted morphogens that are required for basic developmental processes, such as cell-fate specification, progenitor-cell proliferation and the control of asymmetric cell division, in many different species and organs. There are at least three different Wnt pathways: the canonical pathway, the planar cell polarity (PCP) pathway and the Wnt/Ca2+ pathway. In the canonical Wnt pathway, the major effect of Wnt ligand binding to its receptor is the stabilization of cytoplasmic beta-catenin through inhibition of the bea-catenin degradation complex. Beta-catenin is then free to enter the nucleus and activate Wnt-regulated genes through its interaction with TCF (T-cell factor) family transcription factors and concomitant recruitment of coactivators. Planar cell polarity (PCP) signaling leads to the activation of the small GTPases RHOA (RAS homologue gene-family member A) and RAC1, which activate the stress kinase JNK (Jun N-terminal kinase) and ROCK (RHO-associated coiled-coil-containing protein kinase 1) and leads to remodelling of the cytoskeleton and changes in cell adhesion and motility. WNT-Ca2+ signalling is mediated through G proteins and phospholipases and leads to transient increases in cytoplasmic free calcium that subsequently activate the kinase PKC (protein kinase C) and CAMKII (calcium calmodulin mediated kinase II) and the phosphatase calcineurin.
Exact source: hsa04310

Members (151):
FZD4, MAPK8, PRKCG, WNT5B, PRKCA, CHD8, FZD5, WNT9A, SFRP2, WNT10B, PPP2R5D, RAC2, FZD9, CSNK1A1, NKD2, SIAH1, CSNK2B, CCND1, AXIN1, PLCB1, PRICKLE2, WNT8B, APC2, PORCN, WNT10A,
CTNNB1, ROCK2, PPP3CC, DAAM2, CAMK2B, NFATC3, DVL3, APC, WNT8A, PPP3CB, CHP1, FZD1, JUN, CUL1, TCF7L1, PRICKLE1, NKD1, CAMK2A, PPP3R2, WNT5A, TBL1XR1, RAC3, CREBBP, ROCK1, NFATC4,
FZD2, DAAM1, LRP6, WNT16, WNT2, PRKX, RHOA, WNT7B, PPP3CA, PPP2R5A, WIF1, SKP1P2, WNT7A, TP53, EP300, CAMK2D, CTNNBIP1, BTRC, AXIN2, VANGL2, CSNK1E, SFRP5, SKP1, MAPK10, FOSL1,
PRKACB, PRKACA, WNT6, NFATC1, CCND3, PPP2R5B, FZD7, DKK1, PPP2R5E, PLCB2, VANGL1, FZD6, FZD10, NLK, WNT3A, CSNK2A1, CAMK2G, MAPK9, PPP2CB, CHP2, PPP2CA, PPP2R1A, PRKACG, LEF1, RBX1,
DKK2, PRKCB, PPP2R1B, PLCB3, TBL1Y, TCF7L2, NFAT5, CSNK1A1L, NFATC2, SMAD2, WNT1, WNT2B, DVL1, SMAD4, FZD8, PLCB4, CCND2, SFRP4, CTBP1, CTBP2, TCF7, SENP2, MAP3K7, LRP5, FRAT2,
FZD3, PPP3R1, TBL1X, CSNK2A2, WNT4, FRAT1, CER1, GSK3B, WNT9B, CXXC4, RAC1, CACYBP, SFRP1, WNT3, RUVBL1, DKK4, WNT11, SOX17, PPARD, FBXW11, MYC, MMP7, SMAD3, PSEN1, DVL2,
PPP2R5C
